TG(20:2n6/24:0/22:4(7Z,10Z,13Z,16Z))
Homo sapiens, Harmonizome dataset HMDB Metabolites of Enzymes

Link: http://www.hmdb.ca/metabolites/HMDB53346
Set type: metabolite
Association: protein-metabolite associations by manual literature curation
Measurement: association by literature curation

Genes (34):
APOA1 APOA4 APOA5 APOB APOC3 APOE CD36 CEL CES1 CETP CPT1A CPT1B CPT2 DGAT1 DGAT2 LIPA LIPC LIPE LIPF LIPG LPL MGLL MOGAT1 MOGAT2 MOGAT3
MTTP P4HB PLB1 PNLIP PNLIPRP1 PNLIPRP2 PNPLA3 PNPLA4 SLC27A1
